# intracellular canaliculus

Organism: Bos taurus
Source: Gene Ontology annotations
Aspect: cellular component
Evidence codes: IEA electronic annotation

An apical plasma membrane part that forms a narrow enfolded luminal membrane channel, lined with numerous microvilli, that appears to extend into the cytoplasm of the cell. A specialized network of intracellular canaliculi is a characteristic feature of parietal cells of the gastric mucosa in vertebrates.

Genes annotated directly (1):
- AQP8 (aquaporin 8): located in, IEA

Identifier: GO:0046691
Synonyms: canalicular membrane
Parent terms: is a cellular anatomical structure; part of apical plasma membrane
